microRNA set: glucose metabolic process (GO:0006006)
Species: Homo sapiens
Database: miEAA, GO Annotations indirect mature

microRNAs (429):
hsa-miR-4685-5p, hsa-miR-449c-5p, hsa-miR-30b-3p, hsa-miR-8082, hsa-miR-652-5p, hsa-miR-3622a-5p, hsa-miR-4276, hsa-miR-3941, hsa-miR-4501, hsa-miR-3122, hsa-miR-6722-3p, hsa-miR-30e-3p, hsa-miR-6842-5p, hsa-miR-541-3p, hsa-miR-511-3p, hsa-miR-6848-5p, hsa-miR-125a-5p, hsa-miR-1237-3p, hsa-miR-5010-3p, hsa-miR-8073, hsa-miR-6860, hsa-miR-6764-5p, hsa-miR-607, hsa-miR-605-3p, hsa-miR-4645-5p,
hsa-miR-3130-3p, hsa-miR-1248, hsa-miR-4799-5p, hsa-miR-450a-1-3p, hsa-miR-7106-5p, hsa-miR-5003-3p, hsa-let-7b-5p, hsa-miR-130b-5p, hsa-miR-15a-5p, hsa-miR-23b-3p, hsa-miR-10b-5p, hsa-miR-7151-5p, hsa-miR-146a-3p, hsa-miR-92a-2-5p, hsa-miR-455-3p, hsa-miR-1305, hsa-miR-9-3p, hsa-miR-548t-3p, hsa-miR-6836-5p, hsa-miR-4526, hsa-miR-6732-3p, hsa-miR-6505-3p, hsa-miR-627-3p, hsa-miR-6751-5p, hsa-miR-30a-5p,
hsa-miR-125b-5p, hsa-miR-4444, hsa-miR-6727-3p, hsa-miR-8085, hsa-miR-7-5p, hsa-miR-6805-5p, hsa-miR-148b-3p, hsa-miR-4482-3p, hsa-miR-6715b-3p, hsa-miR-6832-5p, hsa-miR-769-5p, hsa-miR-654-5p, hsa-miR-876-3p, hsa-miR-5697, hsa-miR-4720-5p, hsa-miR-6862-5p, hsa-miR-1909-3p, hsa-miR-4421, hsa-miR-6499-3p, hsa-miR-1-5p, hsa-miR-4803, hsa-miR-508-3p, hsa-miR-5582-3p, hsa-miR-6799-5p, hsa-miR-3157-5p,
hsa-miR-409-3p, hsa-miR-6795-5p, hsa-miR-345-5p, hsa-miR-29b-3p, hsa-miR-4302, hsa-miR-4283, hsa-miR-4443, hsa-miR-4667-3p, hsa-miR-205-3p, hsa-miR-6133, hsa-miR-33a-5p, hsa-miR-32-5p, hsa-miR-6499-5p, hsa-miR-548d-3p, hsa-miR-1272, hsa-miR-3667-3p, hsa-miR-520g-5p, hsa-miR-3134, hsa-miR-6134, hsa-miR-3177-3p, hsa-miR-4687-3p, hsa-miR-302a-5p, hsa-miR-330-3p, hsa-miR-30b-5p, hsa-miR-218-5p,
hsa-miR-6779-3p, hsa-miR-378a-5p, hsa-miR-484, hsa-miR-26b-5p, hsa-miR-4515, hsa-miR-6843-3p, hsa-miR-590-3p, hsa-miR-515-3p, hsa-miR-548bb-3p, hsa-miR-8063, hsa-miR-30a-3p, hsa-miR-6514-3p, hsa-miR-1915-3p, hsa-miR-3175, hsa-miR-548ap-3p, hsa-miR-7-1-3p, hsa-miR-6893-3p, hsa-miR-4253, hsa-miR-6852-3p, hsa-miR-6887-5p, hsa-miR-8064, hsa-miR-33b-5p, hsa-miR-128-2-5p, hsa-miR-7162-5p, hsa-miR-6733-3p,
hsa-miR-383-3p, hsa-miR-196a-3p, hsa-miR-27a-3p, hsa-miR-6749-3p, hsa-miR-24-3p, hsa-miR-660-3p, hsa-miR-548au-3p, hsa-miR-6516-5p, hsa-miR-6819-3p, hsa-let-7e-5p, hsa-miR-3163, hsa-miR-93-5p, hsa-miR-744-5p, hsa-miR-6870-5p, hsa-miR-6798-5p, hsa-miR-1269b, hsa-miR-3187-5p, hsa-miR-30e-5p, hsa-miR-4726-3p, hsa-miR-338-3p, hsa-miR-4642, hsa-miR-516b-3p, hsa-miR-6848-3p, hsa-miR-377-5p, hsa-miR-3689d,
hsa-miR-4312, hsa-miR-3678-3p, hsa-miR-556-3p, hsa-miR-3152-5p, hsa-miR-4537, hsa-miR-2392, hsa-miR-6785-5p, hsa-miR-4504, hsa-miR-885-5p, hsa-miR-1295b-3p, hsa-miR-6817-3p, hsa-miR-3682-3p, hsa-miR-3126-5p, hsa-miR-129-5p, hsa-miR-1277-5p, hsa-miR-1304-3p, hsa-miR-4510, hsa-miR-375-3p, hsa-miR-152-3p, hsa-miR-2682-5p, hsa-miR-6777-3p, hsa-miR-5580-3p, hsa-miR-548z, hsa-miR-519e-3p, hsa-miR-550a-5p,
hsa-miR-6794-3p, hsa-miR-1306-5p, hsa-miR-1322, hsa-miR-3689c, hsa-miR-181b-5p, hsa-miR-3191-3p, hsa-miR-6791-3p, hsa-miR-190a-3p, hsa-miR-3945, hsa-miR-6773-3p, hsa-miR-1288-3p, hsa-miR-10a-5p, hsa-miR-6780a-5p, hsa-miR-4284, hsa-miR-3165, hsa-miR-6845-3p, hsa-miR-6880-5p, hsa-miR-6734-5p, hsa-miR-4789-5p, hsa-miR-603, hsa-miR-4692, hsa-miR-4299, hsa-miR-8080, hsa-miR-887-5p, hsa-miR-504-3p,
hsa-miR-3660, hsa-miR-122b-3p, hsa-miR-5189-5p, hsa-miR-7159-3p, hsa-miR-4744, hsa-miR-3622b-5p, hsa-miR-6747-3p, hsa-miR-4775, hsa-miR-98-5p, hsa-miR-143-3p, hsa-miR-558, hsa-miR-8485, hsa-miR-1273h-5p, hsa-miR-483-3p, hsa-miR-6758-3p, hsa-miR-181d-3p, hsa-miR-1271-3p, hsa-miR-6781-3p, hsa-miR-1249-5p, hsa-miR-8055, hsa-miR-6769a-5p, hsa-miR-323a-5p, hsa-miR-1914-5p, hsa-miR-6779-5p, hsa-miR-4799-3p,
hsa-miR-4740-5p, hsa-miR-30c-2-3p, hsa-miR-3909, hsa-miR-1269a, hsa-miR-7974, hsa-miR-6730-3p, hsa-miR-3689a-3p, hsa-miR-4722-5p, hsa-miR-7847-3p, hsa-miR-548ar-3p, hsa-miR-6788-5p, hsa-miR-92a-3p, hsa-miR-1285-3p, hsa-miR-4264, hsa-miR-1233-3p, hsa-miR-6889-3p, hsa-miR-4653-5p, hsa-miR-329-3p, hsa-miR-6515-5p, hsa-miR-33b-3p, hsa-miR-362-3p, hsa-miR-593-3p, hsa-miR-4793-5p, hsa-let-7f-2-3p, hsa-miR-1304-5p,
hsa-miR-4797-3p, hsa-miR-145-5p, hsa-miR-1275, hsa-miR-542-3p, hsa-miR-6129, hsa-miR-155-5p, hsa-miR-548az-3p, hsa-miR-30d-5p, hsa-miR-4723-5p, hsa-miR-4427, hsa-miR-1302, hsa-miR-4533, hsa-miR-550a-3-5p, hsa-miR-1182, hsa-miR-92b-3p, hsa-miR-7111-5p, hsa-miR-548aa, hsa-miR-6837-5p, hsa-miR-30c-5p, hsa-miR-1265, hsa-miR-5193, hsa-miR-3663-3p, hsa-miR-1226-5p, hsa-miR-516a-3p, hsa-miR-7113-5p,
hsa-miR-15b-5p, hsa-miR-5699-3p, hsa-miR-4534, hsa-miR-548f-3p, hsa-miR-6834-5p, hsa-miR-1296-5p, hsa-miR-222-3p, hsa-miR-26a-5p, hsa-miR-3650, hsa-miR-29a-5p, hsa-miR-548a-3p, hsa-miR-6734-3p, hsa-miR-26a-1-3p, hsa-miR-148a-3p, hsa-miR-6130, hsa-miR-7110-3p, hsa-miR-370-3p, hsa-miR-4639-3p, hsa-miR-6797-5p, hsa-miR-4263, hsa-miR-199a-5p, hsa-miR-3977, hsa-miR-1185-1-3p, hsa-miR-8089, hsa-miR-6086,
hsa-miR-568, hsa-miR-4298, hsa-miR-5186, hsa-miR-214-5p, hsa-miR-1185-2-3p, hsa-miR-4632-3p, hsa-miR-206, hsa-miR-6079, hsa-miR-4684-5p, hsa-miR-6895-3p, hsa-miR-363-5p, hsa-miR-6818-3p, hsa-miR-6513-5p, hsa-miR-21-3p, hsa-miR-489-3p, hsa-miR-30d-3p, hsa-miR-548ac, hsa-miR-6504-3p, hsa-miR-3921, hsa-miR-6846-5p, hsa-miR-767-5p, hsa-miR-4279, hsa-miR-1178-5p, hsa-miR-6731-5p, hsa-miR-302c-3p,
hsa-miR-5011-5p, hsa-miR-4648, hsa-miR-548h-3p, hsa-miR-216b-5p, hsa-miR-7113-3p, hsa-miR-1255b-5p, hsa-miR-612, hsa-miR-1255a, hsa-miR-362-5p, hsa-miR-3913-3p, hsa-miR-4698, hsa-miR-16-5p, hsa-miR-6752-5p, hsa-miR-576-5p, hsa-miR-5588-5p, hsa-miR-92b-5p, hsa-miR-335-3p, hsa-miR-221-5p, hsa-miR-27b-3p, hsa-miR-1915-5p, hsa-miR-1976, hsa-miR-4524b-3p, hsa-miR-34b-5p, hsa-miR-128-1-5p, hsa-miR-6769b-5p,
hsa-miR-6778-3p, hsa-miR-6829-3p, hsa-miR-4509, hsa-miR-520f-3p, hsa-miR-4728-5p, hsa-miR-615-3p, hsa-miR-550b-2-5p, hsa-miR-135a-5p, hsa-miR-552-5p, hsa-miR-571, hsa-miR-2682-3p, hsa-miR-3189-5p, hsa-miR-4789-3p, hsa-miR-498-5p, hsa-miR-4514, hsa-miR-1-3p, hsa-miR-942-5p, hsa-miR-6132, hsa-miR-331-3p, hsa-miR-7-2-3p, hsa-miR-339-5p, hsa-miR-617, hsa-miR-6719-3p, hsa-miR-5698, hsa-miR-3689b-3p,
hsa-miR-216a-5p, hsa-miR-124-3p, hsa-miR-6875-5p, hsa-miR-2467-3p, hsa-miR-6127, hsa-miR-4694-3p, hsa-miR-6867-5p, hsa-miR-149-3p, hsa-miR-6836-3p, hsa-miR-6877-3p, hsa-miR-501-5p, hsa-miR-335-5p, hsa-miR-3924, hsa-miR-6835-5p, hsa-miR-7109-5p, hsa-miR-99b-5p, hsa-miR-4673, hsa-miR-30c-1-3p, hsa-miR-4665-5p, hsa-miR-6851-5p, hsa-miR-4502, hsa-miR-1470, hsa-miR-3664-5p, hsa-miR-2113, hsa-miR-6840-3p,
hsa-miR-4722-3p, hsa-miR-7110-5p, hsa-miR-4735-5p, hsa-miR-6891-3p, hsa-miR-6745, hsa-miR-500b-5p, hsa-miR-6803-5p, hsa-miR-149-5p, hsa-miR-3202, hsa-miR-4469, hsa-miR-296-3p, hsa-miR-1297, hsa-miR-301a-5p, hsa-miR-301b-5p, hsa-miR-6847-3p, hsa-miR-6072, hsa-miR-6811-3p, hsa-miR-4465, hsa-miR-411-5p, hsa-miR-6883-5p, hsa-miR-6868-3p, hsa-miR-548e-3p, hsa-miR-377-3p, hsa-miR-374b-5p, hsa-miR-302c-5p,
hsa-miR-6781-5p, hsa-miR-3913-5p, hsa-miR-193b-3p, hsa-miR-6873-3p
